autosomal dominant sideroblastic anemia 4
Homo sapiens, Rat Genome Database disease ontology annotations

A sideroblastic anemia characterized by an autosomal dominant inheritance pattern.

Identifier: DOID:0060335
Synonyms: AUTOSOMAL DOMINANT SIDEROBLASTIC ANEMIA; SIDBA4; sideroblastic anemia 4
Parent terms: is a autosomal dominant disease; is a sideroblastic anemia
Evidence codes: IAGP association of genotype and phenotype

Genes annotated directly (1):
- HSPA9 (heat shock protein family A (Hsp70) member 9): IAGP from ClinVar; IAGP from OMIM; IAGP from ClinVar PMID:25741868; 1 more
